Disease: Optic Nerve Injuries
Species: Mus musculus
Database: Rat Genome Database disease ontology annotations
Description: Injuries to the optic nerve induced by a trauma to the face or head. These may occur with closed or penetrating injuries. Relatively minor compression of the superior aspect of orbit may also result in trauma to the optic nerve. Clinical manifestations may include visual loss, PAPILLEDEMA, and an afferent pupillary defect.
Identifier: DOID:9008091
Synonyms: Cranial Nerve II Injuries; Optic Nerve Avulsion; Optic Nerve Avulsions; Optic Nerve Contusion; Optic Nerve Contusions; Optic Nerve Injury
Parent terms: is a optic nerve disease; is a Cranial Nerve Injuries
Evidence codes: IDA direct assay; IEP expression pattern; IMP mutant phenotype; ISO sequence orthology

Genes annotated directly (53):
- Adcy10 (adenylate cyclase 10): ISO PMID:22649251
- Adnp (activity-dependent neuroprotective protein): ISO PMID:18414890
- Amigo3 (adhesion molecule with Ig like domain 3): treatment, ISO PMID:23613963
- Aqp4 (aquaporin 4): ISO PMID:20216911
- Aqp9 (aquaporin 9): ISO PMID:20216911
- Arg2 (arginase type II): ISO from CTD PMID:30618589
- Atf2 (activating transcription factor 2): ISO PMID:10366744
- Bax (BCL2-associated X protein): ISO PMID:24357921
- Bcl2 (B cell leukemia/lymphoma 2): ISO PMID:24357921
- Bdnf (brain derived neurotrophic factor): IDA PMID:9520478; ISO PMID:11050383 | treatment, ISO PMID:15140649
- C3 (complement component 3): ISO PMID:14577867
- Cdk2 (cyclin dependent kinase 2): ISO PMID:16723461
- Cfl1 (cofilin 1, non-muscle): treatment, ISO PMID:27443501
- Clu (clusterin): ISO PMID:14577867
- Csf1r (colony stimulating factor 1 receptor): ISO PMID:20187850
- Csf3 (colony stimulating factor 3 (granulocyte)): treatment, ISO PMID:20144610
- Ctsb (cathepsin B): ISO PMID:18775855
- Edn1 (endothelin 1): ISO PMID:18600494
- Ednra (endothelin receptor type A): ISO PMID:18600494
- Ednrb (endothelin receptor type B): ISO PMID:18600494
- Ep300 (E1A binding protein p300): ISO PMID:21705428
- Fgf2 (fibroblast growth factor 2): treatment, ISO PMID:14664816
- Fto (FTO alpha-ketoglutarate dependent dioxygenase): ISO PMID:33664770
- Gdnf (glial cell line derived neurotrophic factor): ISO PMID:15144875
- Gfra1 (glial cell line derived neurotrophic factor family receptor alpha 1): ISO PMID:15144875
- Gfra2 (glial cell line derived neurotrophic factor family receptor alpha 2): ISO PMID:15144875
- Hgf (hepatocyte growth factor): treatment, ISO PMID:21443522
- Igf1r (insulin-like growth factor I receptor): ISO PMID:19484445; ISO PMID:23648097
- Jun (Jun proto-oncogene, AP-1 transcription factor subunit): ISO PMID:10366744
- Kcnj10 (potassium inwardly-rectifying channel, subfamily J, member 10): ISO PMID:20216911
- mt-Co1 (cytochrome c oxidase I, mitochondrial): IEP PMID:12076086
- Myrf (myelin regulatory factor): ISO PMID:29915135
- Nampt (nicotinamide phosphoribosyltransferase): treatment, ISO PMID:28032230
- Ncam1 (neural cell adhesion molecule 1): IMP PMID:18757519
- Nefm (neurofilament, medium polypeptide): ISO PMID:8501527
- Neo1 (neogenin): ISO PMID:21887516
- Ngf (nerve growth factor): ISO PMID:28067793
- Ngfr (nerve growth factor receptor (TNFR superfamily, member 16)): ISO PMID:20943663
- Ntrk1 (neurotrophic tyrosine kinase, receptor, type 1): ISO PMID:20943663
- Ntrk2 (neurotrophic tyrosine kinase, receptor, type 2): ISO PMID:20357199 | treatment, ISO PMID:34245756
- Pawr (pro-apoptotic WT1 regulator): ISO PMID:12836167
- Pax6 (paired box 6): ISO PMID:23297010
- Pdgfb (platelet derived growth factor subunit B): ISO PMID:9893812
- Pecam1 (platelet/endothelial cell adhesion molecule 1): ISO PMID:22336118
- Plau (plasminogen activator, urokinase): ISO PMID:20798533
- Ptpn5 (protein tyrosine phosphatase, non-receptor type 5): ISO PMID:15555919
- Rhoa (ras homolog family member A): ISO PMID:17534117
- Snw1 (SNW domain containing 1): ISO PMID:25074585
- Tlr2 (toll-like receptor 2): treatment, ISO PMID:19661221
- Tlr4 (toll-like receptor 4): IEP PMID:23103505
- Tnfrsf1a (tumor necrosis factor receptor superfamily, member 1a): IMP PMID:14697498; ISO PMID:18552980
- Tradd (TNFRSF1A-associated via death domain): ISO PMID:18552980
- Ybx3 (Y box protein 3): ISO PMID:11750989
